Organism: Gallus gallus
Source: Gene Ontology annotations
Aspect: biological process
Evidence codes: IBA biological aspect of ancestor; IEA electronic annotation

Genes annotated directly (6):
- A0A8V0ZRL8: involved in, IEA
- AARSD1 (alanyl-tRNA synthetase domain containing 1): involved in, IBA
- DNAJC2 (DnaJ heat shock protein family (Hsp40) member C2): involved in, IEA
- GATC (glutamyl-tRNA amidotransferase subunit C): involved in, IEA
- LOC112532301 (SUA5 domain-containing protein): involved in, IBA
- YRDC (yrdC N6-threonylcarbamoyltransferase domain containing): involved in, IBA

Further genes annotated to more specific terms (9):
- PRORSD1P (prolyl-tRNA synthetase associated domain containing 1, pseudogene)
- LOC107049913
- LARS2 (leucyl-tRNA synthetase 2, mitochondrial)
- LARS (leucyl-tRNA synthetase)
- DTD2 (D-tyrosyl-tRNA deacylase 2 (putative))
- AARS2 (alanyl-tRNA synthetase 2, mitochondrial)
- IARS2 (isoleucyl-tRNA synthetase 2, mitochondrial)
- DTD1 (D-tyrosyl-tRNA deacylase 1)
- IARS (isoleucyl-tRNA synthetase)

GO term: regulation of translational fidelity
Any process that modulates the ability of the translational apparatus to interpret the genetic code.
Identifier: GO:0006450
Synonyms: regulation of translational accuracy
Parent terms: is a regulation of biological quality
Child terms with annotated genes: aminoacyl-tRNA metabolism involved in translational fidelity (10)
